Organism: Homo sapiens
Source: Harmonizome dataset HMDB Metabolites of Enzymes
Set type: metabolite
Association: protein-metabolite associations by manual literature curation
Measurement: association by literature curation

Genes (42):
- ABHD4 (abhydrolase domain containing 4, N-acyl phospholipase B)
- ATP10A (ATPase phospholipid transporting 10A (putative))
- ATP10B (ATPase phospholipid transporting 10B (putative))
- ATP10D (ATPase phospholipid transporting 10D (putative))
- ATP11A (ATPase phospholipid transporting 11A)
- ATP11B (ATPase phospholipid transporting 11B (putative))
- ATP11C (ATPase phospholipid transporting 11C (ATP11C blood group))
- ATP8A1 (ATPase phospholipid transporting 8A1)
- ATP8A2 (ATPase phospholipid transporting 8A2)
- ATP8B1 (ATPase phospholipid transporting 8B1)
- ATP8B2 (ATPase phospholipid transporting 8B2)
- ATP8B3 (ATPase phospholipid transporting 8B3)
- ATP8B4 (ATPase phospholipid transporting 8B4 (putative))
- ATP9A (ATPase phospholipid transporting 9A)
- CEPT1 (choline/ethanolamine phosphotransferase 1)
- NAPEPLD (N-acyl phosphatidylethanolamine phospholipase D)
- PEBP1 (phosphatidylethanolamine binding protein 1)
- PEBP4 (phosphatidylethanolamine binding protein 4)
- PEMT (phosphatidylethanolamine N-methyltransferase)
- PISD (phosphatidylserine decarboxylase)
- PLA2G10 (phospholipase A2 group X)
- PLA2G12B (phospholipase A2 group XIIB)
- PLA2G1B (phospholipase A2 group IB)
- PLA2G2D (phospholipase A2 group IID)
- PLA2G2E (phospholipase A2 group IIE)
- PLA2G2F (phospholipase A2 group IIF)
- PLA2G3 (phospholipase A2 group III)
- PLA2G4A (phospholipase A2 group IVA)
- PLA2G4B (phospholipase A2 group IVB)
- PLA2G5 (phospholipase A2 group V)
- PLA2G6 (phospholipase A2 group VI)
- PLD1 (phospholipase D1)
- PLD2 (phospholipase D2)
- PLD3 (phospholipase D family member 3)
- PLD4 (phospholipase D family member 4)
- PLSCR1 (phospholipid scramblase 1)
- PLSCR2 (phospholipid scramblase 2)
- PLSCR3 (phospholipid scramblase 3)
- PLSCR4 (phospholipid scramblase 4)
- PLSCR5 (phospholipid scramblase family member 5)
- PLTP (phospholipid transfer protein)
- SELENOI (selenoprotein I)

Gene list: PE(20:3(8Z,11Z,14Z)/18:2(9Z,12Z))
Link: http://www.hmdb.ca/metabolites/HMDB09357
